Transcription factor: STAT1 (signal transducer and activator of transcription 1)
Species: Homo sapiens
Database: ChEA3 tissue library, endocrine glands
Content: genes co-expressed with the factor in samples of this tissue

Co-expressed genes (300):
OAS1 PITPNA NFKB1 GGTA1P CD180 CYP4F22 ADGRG4 CTD-2301A4.1 DCC GCC1 RP11-560G2.2 TBPL2 KCNC2 SRRD MRPL24 RP11-522B15.6 B9D1 ZDHHC12 CD2BP2 RP11-254B13.4 GADD45G RP11-606M12.1 CHRM2 CHL1 RP11-69M1.3
RP11-745A24.2 UTS2B TACR2 RP11-280O24.3 TLR6 FAM174C NUCLEOLINP1 DUXAP7 CTC-512J14.7 HLA-B WASH2P ZNF584 TFIP11 SLC38A9 LYSET C4BPA CXorf38 B2M TAP1 CXCL9 SCML4 USP38 VMAC MTX1 DHX29
WASL SYT9 NDUFA8 TP53I13 DHRS7B ZNF492 TBC1D27P RP11-209A2.1 SYT17 CACNA1G TUBBP1 KLRG1 CACNA1F GRIA3 HLA-DPA1 YTHDC2 RP11-1094M14.8 BGN DCAKD ALDH8A1 MTCO1P14 ZNF18 GPRIN3 AMPD3 GPR12
HLA-DPB1 CCR5 CORO7 HLA-F HNRNPA1P40 ZNF780A RP11-404O13.4 MYO1F ZNF425 ENTREP3 PLEKHG2 ZBED5 MYB RP11-686D22.10 PPP1R14A MSANTD1 HLA-DRA PHKG2 WDR89 HDAC4 CD8A DNASE1L3 MRPS9 FPR3 ZNF90P1
HSD3B7 PIK3CD HLA-C GBP5 RNASEH2C GFRAL RIMKLA COL21A1 IGKV3-11 SLC61A1 SLAMF8 TYMP IGKV3-20 ZNF404 CD2 FAM204A CTD-2184D3.1 GZMA ZFP36 IGHV3-30 CTLA4 DECR2 SCHIP1 IGKV1D-39 SEC14L3
RALBP1 TNFRSF17 KLF4 GADL1 TRPM8 TRBV9 ESRP1 HLA-E TMEM115 MRPL14 PDCD1 TRIM34 TRBJ1-6 ARHGEF1 PARP9 POGLUT1 WIPF1 STAT2 PAG1 CCDC167 TIGIT IGHG3 MYOZ3 IRF9 TRGV10
PIGW SLC23A3 COMMD3 CHEK2 BTN3A1 NPAS3 CNPY4 IFIT3 IL2RB CCL4 RP11-475C16.1 HLA-A UBD HDHD5 RP11-134G8.6 GZMK TRBC1 ATP1B4 DAMA-236L13.20 HFE NEK9 IGHG4 RP11-294C11.5 NDUFAF3 NGEF
CXCL11 HLA-DQB1 GOLGA6L22 NLRC5 TRBV4-1 UBASH3A TRGC1 MYT1L IGHV3-21 SPIDR TRAV22 IGHJ1 TMPRSS3 ICA1L P4HA3 IGHV3-33 RIC3 IGKV2-28 HLA-DRB1 ACTG1P17 IGKV1-5 TRGC2 RPL29P19 IGHV3-23 IGKV1-33
MICOS13 ACSS2 OAS2 IGKC GMEB1 NUAK2 AURKAIP1 IGLV2-8 SARDH ICAM1 OR2I1 TNIP3 ADGRF1 TUBA1A IGKV1-12 GOLGA1 IGKV6-21 SPATS2L STAG1 RP11-382D8.5 TRBJ1-4 TRDV1 CD3E CD74 IGLV2-14
DADB-127H9.10 CA14 GLYR1 TRAV12-1 EIF4E2 TRIM69 BTN3A3 RP11-638I2.10 OLR1 TMEM67 RASAL3 TAP2 HLA-DMA TRBJ1-5 CIMAP1B IGHG1 IGHV1-18 TRBJ1-3 ELOCP33 PSMA1 IGHJ3P IGHV3-74 CCR2 SAMD15 CD7
SYTL4 ARSB ZNF215 ZNF660 RP11-425L10.1 RTL8C HLA-DOA TRBC2 PARP12 IGHV3-7 IGKV4-1 ZNF321P IGHV1-46 SNRPA1 IGHV3OR15-7 IGKV1-39 IGHV3-15 IGHV4-59 IGLV7-43 FAM220A TRBV20-1 CLSTN1 COMMD3-BMI1 CXorf65 IGKV1-6
FLAD1 IGLV1-47 FAM30C IGHV1-3 TRBV18 ITGB7 IGKV1-8 RP11-848P1.9 HCLS1 CTD-2062F14.2 TRAV38-2DV8 FAM30B IGHV3-53 IGHV1-67 TOMM20P2 IGHV3-48 GZMH IGHV1OR15-4 RP11-361C13.1 IGKV6D-21 EPHA10 IGHV3-11 IGLV3-1 HLA-DMB NOTCH4
